Organism: Bos taurus
Source: Gene Ontology annotations
Aspect: molecular function
Evidence codes: IBA biological aspect of ancestor; IEA electronic annotation

Genes annotated directly (2):
- DECR1: enables, IBA
- DECR2: enables, IEA

GO term: 2,4-dienoyl-CoA reductase (NADPH) activity
Catalysis of the reactions: a 4,5-saturated-(2E)-enoyl-CoA + NADP+ = a (2E,4E)-dienoyl-CoA + H+ + NADPH, and a (2E,4Z)-dienoyl-CoA + H+ + NADPH = a 4,5-saturated-(2E)-enoyl-CoA + NADP+.
Identifier: GO:0008670
Parent terms: is a oxidoreductase activity, acting on the CH-CH group of donors, NAD or NADP as acceptor
